Factor: Ubx (Ultrabithorax)
Organism: Drosophila melanogaster
Source: ChIP-Atlas target genes
Method: ChIP-seq peaks within 1 kb of the transcription start site, averaged over public experiments; at most 1,000 genes are listed

Genes ranked by mean peak score (1000):
ORY, MtnA, CG8500, Ubx, TM4SF, mtTFB1, Ccdc56, CG11658, speck, Ste12DOR, Obp18a, spir, REPTOR, His4:CG33909, His4:CG33905, His4:CG33903, His4:CG33901, His4:CG33889, His4:CG33887, His4:CG33885, His4:CG33883, His4:CG31611, CG17834, His3:CG33866, His3:CG33863,
His3:CG33860, His3:CG33857, His3:CG33854, His3:CG33851, His3:CG33848, His3:CG33845, His3:CG33842, His3:CG33839, His3:CG33836, His3:CG33833, His3:CG33815, His3:CG33812, His3:CG33809, His3:CG33806, His3:CG33803, His3:CG31613, sty, CG42329, CG17544, CG42324, His3:CG33830, His3:CG33827, His3:CG33824, His3:CG33821, His3:CG33818,
fru, apt, SpdS, Calr, E(spl)m3-HLH, CG17698, nub, trol, CG43074, galectin, NK7.1, CG8034, noc, mRpL13, CG10602, Hsp70Ba, mirr, L2HGDH, CG10431, Fkbp59, Pomp, bol, CG2003, HmgZ, Fili,
CG12093, Atg2, Dys, CG11883, CG14085, Aldh7A1, zfh2, ph-d, Dhpr, Ugt316A1, Sfxn2, hth, pnt, GstE12, Npc2b, Dpit47, Adf1, CG18766, dlt, alpha-Spec, Cdc37, Rtnl1, ph-p, tun, CG8249,
CrebB, toc, HnRNP-K, pAbp, nuf, CG2059, CG1677, CG11050, CG7255, Socs36E, CG17681, CG5707, capt, Tango14, mrt, mtd, corto, sturkopf, Herc4, CtBP, lola, Gyc76C, CG42637, nan, wun,
MFS3, Cyp309a1, unc-4, fdl, kek1, Xrp1, jim, ImpL2, disco-r, ftz-f1, crol, Svil, lolal, vap, CG12698, Bin1, psq, SK, Spn, Sema1b, HPS4, CG5273, Pi3K92E, RabGGTa, tna,
tacc, Atpalpha, CG10887, ps, CG7692, Poxm, SteXh:CG42398, Hexo2, Usp5, BtbVII, CG8635, pum, eyg, CG17746, Hers, CG15399, CG42806, Galphaq, firl, CG14657, CheA56a, CG30122, tara, MEP-1, CG32267,
CG14971, CG33453, Ets21C, CG18528, Or43a, AOX3, udd, Cul4, Thor, Hml, Abl, Hnf4, shot, CG7900, pHCl-1, ey, mor, Hel89B, Btk, Gale, CG32772, CG18545, rho-7, CG8298, CG11737,
Eip63E, CG32369, Vti1b, Vha100-2, THADA, Ptip, CG42514, Snoo, CG7231, prod, bbg, CG11360, lilli, NTPase, CtsL1, Scr, Hsp70Bb, ZnT63C, l(1)G0196, aqz, Or88a, CG12402, gish, mamo, CG1628,
CAP, fray, CG7694, CG8861, SNF4Agamma, Vps16A, TrpRS, cact, tou, rno, mri, Bcat, CG4278, CG42561, Fbl6, Adgf-A2, Adgf-A, ctrip, UbcE2H, Pyroxd1, CG10747, klar, CG32264, CG8155, Arf6,
yki, Gpat4, Ntan1, shn, CG5953, Atet, myo, CG6966, CG3609, CG15390, PpV, wgn, CG4612, Brca2, Nuak, CG12054, Dlg5, CG4970, bin3, CG4282, CG30096, mus312, mrva, RpL30, CG42307,
aop, grsm, fs(1)h, CG9674, jigr1, mtgo, for, Pak, Golgin245, Sfmbt, CG5439, CG43925, CG6073, CG34130, chinmo, CG45086, msi, Trf4-1, dachs, cnc, unc-5, Mct1, CG14053, Opbp, ro,
T48, Dyro, ScsbetaA, COX7AL2, CG7460, CG33791, CG18170, CG12104, CG2991, Tsp86D, SelR, srp, pan, HP1D3csd, L, H15, Plp, CHKov1, sm, CG32816, CG34253, Sesn, CG46429, Su(z)2, SAK,
Cdk12, kek4, gro, Pdp1, nemy, QIL1, CG9663, Ugt302C1, Unc-115a, CG13117, GstD1, c11.1, Exn, CG9360, CG46460, Haspin, sgg, CG33144, Tsf2, Pmm2, CG34242, Lasp, CG43954, CheA29a, Arp2,
SoxN, retm, frj, U2af50, PIG-Q, Eip75B, Ste:CG33247, Ste:CG33237, ssp3, CG8306, CG33465, Manf, CG14879, Tsp42Ee, Tsp42Ed, C1GalTA, mfas, HisT, Pvf2, Idgf2, CG5888, vas, solo, TfIIS, GLS,
FAM21, CG11180, CG14762, Nadk1a, CG34376, CG34288, Hsp70Bc, CG13252, jing, Dr, Rab26, Pc, CG5004, PAN3, Fmo-2, CG14322, CG13334, Hex-A, Ulp1, E(spl)mbeta-HLH, Kmn2, CG2698, Mettl3, KrT95D, PolI,
Sox14, His4:CG33899, His4:CG33897, His4:CG33895, His4:CG33893, His4:CG33891, scny, PCB, Eip74EF, CG10565, CG43110, His1:CG33813, His1:CG31617, CG43736, CG8490, Mfe2, 312, CG4822, mub, Cyp6v1, CG18135, mthl3, Ste:CG33243, Ste:CG33239, Hr78,
CG10764, sd, Ppcs, Rme-8, Creld, CG15543, CG11145, Taf1, CG18549, Oatp74D, CG3408, pdm3, InR, CG8539, CG9837, CG17574, daw, Meltrin, CG9902, PyK, Polr3F, CG2211, CG5902, CG13603, sax,
Tango5, Nop17l, spidey, dpr14, CG32407, PXo, MESK2, Srrm1, P5cr-2, CG5823, nrv1, mRpL11, HtrA2, cmet, cana, Idgf3, Elp6, Dic1, CG12446, bbx, stau, Spn55B, spri, chn, CG4496,
CG14434, NAT1, mfrn, Gp93, Tina-1, CG6908, Iswi, CG33672, Mvk, CG12768, lbe, CG13430, BORCS7, mura, RnpS1, mld, dsx, Irk1, CG3919, stwl, spz, PRAS40, Mbs, CG43711, CG5541,
wech, dve, gce, CG4174, CG13380, CG1090, Ste:CG33236, PRL-1, sbb, CG32486, bel, Treh, rdog, CG12290, CG13692, CG11885, Wdr62, Pgant9, Zip99C, Csp, CG2852, CG11523, CG5535, wdp, CG15098,
CG15083, AGO2, CG34002, mthl14, E(bx), Top1, Imp, CG4928, upd3, Clamp, bun, Msp300, CG6333, Tob, peo, Gapdh2, BubR1, Ilk, Trmt112, Tbc1d15-17, Raf, Cyt-c-p, CG11617, papi, tws,
Lrrk, CG3386, Ip6k, upSET, Synj, CSN6, Cyfip, Fkbp39, Sgt1, CG13124, CG42354, chas, fry, BNIP3, Lpin, Ent2, Trmt6, CG42674, lace, bowl, Kcmf1, salm, Fer2LCH, Fer1HCH, sea,
EndoGI, isoQC, alpha-Man-IIb, cyp33, CG34194, Mef2, fz4, Samuel, Mocs1, CG6310, Cat, vir-1, regucalcin, Vps33B, Fur1, dpr2, CG46398, tzn, CG3698, ScpX, CG17597, Ziz, chif, unc, Hph,
CG15445, Pde11, Sap-r, IP3K2, CG1764, nAChRalpha6, CG5674, Ste:CG33238, Orp8, CG10433, Mnr, blow, retn, Pi3K68D, numb, CG33229, Df31, CheB93b, Rho1, CG13631, SPoCk, Cortactin, AnxB9, mbc, Nup98-96,
r-l, dmrt93B, Ssl1, Chro, CG11857, agt, cold, Ipk2, Ipp, Chc, mrj, UQCR-Q, CG31729, Cyp4e2, raskol, Glut4EF, brk, Trp1, nocte, ACOX1, CG13689, Nprl3, Hmbs, aru, Rm62,
crp, Secp43, ND-B8, CG1142, Ubi-p63E, Lac, Spc25, peg, CG4297, zf30C, CG15561, Pal1, cwo, Hr96, EMC6, CG32115, eIF4E6, CG30020, CG1951, CG3036, CG5290, tefu, Hsc70-4, CG9986, osa,
Unc-76, pbl, fabp, Upf2, Hsp70Ab, Hsp70Aa, CG2889, CG1571, Tsp42Ea, CG30159, flw, Psf3, Fancm, Pp1-Y1, Mad, CG6231, SMC1, Hsp68, SCaMC, Eaf6, LanB2, tej, Pvr, Alh, spi,
vri, His1:CG33864, His1:CG33849, His1:CG33846, His1:CG33843, His1:CG33840, His1:CG33837, His1:CG33801, CycB, tsh, dock, CG3862, Idh, RpL41, NaCP60E, TER94, puc, sina, Mec2, CG46306, CG13004, ATP8A, CG15118, CG15111, bru2,
Abca3, dikar, PGRP-LE, Rab35, Dera, Dpm3, Sc2, kuk, vlc, Spec2, Dph4, IP3K1, tkv, stc, CG3610, lds, CG2225, CG10445, CG32196, Sugb, htk, Top2, CG10026, UGP, Svip,
olf413, su(Hw), Polr2I, CG30195, hppy, Rubicon, Keap1, CG4766, Pka-R2, shep, TP53INP, IntS6, Nedd4, Dora, CG8414, CG13917, velo, Sbds, rgn, Drat, Tre1, trc, mio, daed, CG42371,
CG32221, CG15386, l(2)k01209, cnk, pes, H, CG8281, CG32425, sgll, Vha55, Snx3, CG2993, Syp, stl, Rlip, dap, CG13896, Pep, AGO1, Orct, Mur2B, Esyt2, Cftr, ND-51, CG13994,
Moe, CG30010, CG42336, Ptpmeg2, Gclm, CG17625, sktl, beta'COP, CG9302, sqz, NT5E-2, Ect3, CycA, aralar1, Syx17, Scsalpha1, CG4733, P5CDh1, rost, beat-IIa, RpS10a, Tomosyn, tay, Tep2, CG13250,
HSPC300, CG3163, fsd, Pex13, Gpo1, Nmda1, AspRS, prage, caps, CG4199, Adar, mib2, CG31800, E(Pc), CG31145, eEF1alpha1, CG42331, bai, Ythdf, CG14712, Myo61F, pre-mod(mdg4)-O, pre-mod(mdg4)-N, pre-mod(mdg4)-AA, Diap1,
CG31522, CG11601, aus, CG34021, Sumo, CG8173, Not1, Nt5c, tra2, CG12868, wake, ced-6, Fkbp14, Cam, mts, CG7326, nes, Prosalpha6, Npc1a, Bet1, smg, CG5087, Efr, Rdh1, Sur-8,
caly, Lipt1, CG44242, CG42837, CG33170, Spn42Da, Pop2, Myd88, CG6928, PPP1R15, CG6006, l(3)04053, CG7369, ck, CG33679, CG9344, CG43248, CG10914, wac, DIP2, Sqor, en, mRpL47, Obp28a, Kdm3,
CG8176, smash, MFS10, disco, tral, sti, app, Btnd, Prosap, Cont, CG45544, coro, capu, Gnf1, UQCR-11, CG2017, sws, Pka-C1, pyr, Smurf, Panx, His4:CG33869, CG9485, CG30105, Pdk1,
CG8036, Bx, par-1, Mdh1, Cnot4, kibra, Rsph1, Mgat3, Mat1, clu, CG8441, CG5114, ttk, mip40, Tab2, CG42663, CG9921, CG6195, CG31220, norpA, nej, kkv, br, CG32767, ckn,
Pglym78, CG11882, PDZ-GEF, EDTP, ND-AGGG, kay, brat, Mvd, Orc6, CG1172, MESR6, CG42340, CG3918, Nup358, CG31279, Fntb, VhaAC45, Gnptab, Ubc6, Mpcp2, Ids, CG43246, Syx1A, Orc5, His3.3B,
Arpc1, Lrch, CLIP-190, Ltn1, Glys, CG9300, Pcif1, LysS, CG9331, Atf3, CG1927, Atx2, PAPLA1, Akr1B, bic, RpL23A, Mmp1, miple2, eIF4E1, CG7149, CG11655, PolA2, CG43290, CG31064, TAF1B
